Organism: Xenopus tropicalis
Source: Gene Ontology annotations
Aspect: molecular function
Evidence codes: IBA biological aspect of ancestor; IEA electronic annotation; ISS sequence or structural similarity

Genes annotated directly (2):
- abcb6 (ATP binding cassette subfamily B member 6 (LAN blood group)): enables, IEA; ISS
- cstf2 (cleavage stimulation factor, 3' pre-RNA, subunit 2): enables, IBA

Genes annotated directly: enables, IEA (40):
- abcg5 (ATP binding cassette subfamily G member 5)
- abcb11.2 (ATP binding cassette subfamily B member 11, gene 2)
- abca10 (ATP binding cassette subfamily A member 10)
- abcb8 (ATP binding cassette subfamily B member 8)
- abca1 (ATP binding cassette subfamily A member 1)
- LOC116406449 (ATP-binding cassette sub-family B member 5-like)
- abcg4 (ATP binding cassette subfamily G member 4)
- LOC116407817 (ATP-binding cassette sub-family A member 12-like)
- abcc6 (ATP binding cassette subfamily C member 6)
- abcb7 (ATP binding cassette subfamily B member 7)
- abcd4 (ATP binding cassette subfamily D member 4)
- abcd2 (ATP binding cassette subfamily D member 2)
- abcb9 (ATP binding cassette subfamily B member 9)
- LOC100485969 (ATP-binding cassette sub-family B member 5)
- abcd3 (ATP binding cassette subfamily D member 3)
- abcc2 (ATP binding cassette subfamily C member 2)
- abcc3 (ATP binding cassette subfamily C member 3)
- abcc1 (ATP binding cassette subfamily C member 1)
- tap1
- abcb1l.2 (ATP-dependent translocase ABCB1 like gene 2)
- abca5 (ATP binding cassette subfamily A member 5)
- abcb10 (ATP binding cassette subfamily B member 10)
- LOC100493583 (multidrug resistance-associated protein 1)
- abca9 (ATP binding cassette subfamily A member 9)
- abcg8 (ATP binding cassette subfamily G member 8)
- abcg1 (ATP binding cassette subfamily G member 1)
- abcc10 (ATP binding cassette subfamily C member 10)
- tap2
- abcb5 (ATP binding cassette subfamily B member 5)
- abca8 (ATP binding cassette subfamily A member 8)
- abcb11 (bile salt export pump)
- LOC116406716
- abca2 (ATP binding cassette subfamily A member 2)
- abcc5 (ATP binding cassette subfamily C member 5)
- abcb1 (provisional) (provisional ortholog of ATP binding cassette subfamily B member 1)
- abcd1 (ATP binding cassette subfamily D member 1)
- abca3 (ATP binding cassette subfamily A member 3)
- abcg2 (ATP binding cassette subfamily G member 2 (Junior blood group))
- abca4 (ATP binding cassette subfamily A member 4)
- abca12 (ATP binding cassette subfamily A member 12)

Genes annotated directly: enables, IEA; IBA (5):
abcc12, abcc4, abcc8, abcc9, cftr

Further genes annotated to more specific terms (6):
- abcb1 (ATP binding cassette subfamily B member 1)
- atp13a3 (ATPase type 13A3)
- LOC100489744
- LOC100494740
- LOC100494753
- ralbp1 (ralA binding protein 1)

GO term: ABC-type transporter activity
Primary active transporter characterized by two nucleotide-binding domains and two transmembrane domains. Uses the energy generated from ATP hydrolysis to drive the transport of a substance across a membrane.
Identifier: GO:0140359
Synonyms: ABC transporter; ABC-type efflux permease activity; ABC-type efflux porter activity; ABC-type transmembrane transporter activity; ABC-type uptake permease activity; ATP binding cassette transporter
Parent terms: is a ATPase-coupled transmembrane transporter activity
Child terms with annotated genes: ABC-type xenobiotic transporter activity (16); ABC-type polyamine transporter activity (1); ABC-type oligopeptide transporter activity (13); ABC-type glutathione S-conjugate transporter activity (5); ABC-type heme transporter activity (1); ABC-type peptide transporter activity (3); ABC-type sterol transporter activity (2)
